# Abnormal retinal morphology

Organism: Homo sapiens
Source: DisGeNET, all sources
Class: Finding

Score 0.1 to 0.3 (13):
ABCA4, PEX6, POLG, PTCH1, TK2, TYR, IQCB1, LPAR6, TMEM231, KRT71, KRT74, KRT25, LIPH

UMLS: C0035300
